Eicosanoid Synthesis(Mus musculus)
Mus musculus (genes given as human orthologs), Harmonizome dataset WikiPathways Pathways

Link: http://www.wikipathways.org/instance/WP318_r71719
Set type: pathway

Genes (18):
- LTA4H (leukotriene A4 hydrolase)
- DPEP1 (dipeptidase 1)
- PTGDS (prostaglandin D2 synthase)
- PTGS1 (prostaglandin-endoperoxide synthase 1)
- PNPLA8 (patatin like domain 8, phospholipase A2)
- PTGES (prostaglandin E synthase)
- LTC4S (leukotriene C4 synthase)
- GGT1 (gamma-glutamyltransferase 1)
- PTGS2 (prostaglandin-endoperoxide synthase 2)
- TBXAS1 (thromboxane A synthase 1)
- PLA2G6 (phospholipase A2 group VI)
- PTGIS (prostaglandin I2 synthase)
- PTGES2 (prostaglandin E synthase 2)
- ALOX5AP (arachidonate 5-lipoxygenase activating protein)
- ALOX15 (arachidonate 15-lipoxygenase)
- ALOX5 (arachidonate 5-lipoxygenase)
- ALOX12 (arachidonate 12-lipoxygenase, 12S type)
- ALOX15B (arachidonate 15-lipoxygenase type B)
